structural constituent of ribosome
Aspergillus nidulans FGSC A4, Gene Ontology annotations

The action of a molecule that contributes to the structural integrity of the ribosome.

Identifier: GO:0003735
Parent terms: is a structural molecule activity
Aspect: molecular function
Evidence codes: IBA biological aspect of ancestor; IEA electronic annotation; ISA sequence alignment; TAS traceable author statement

Genes annotated directly (2):
- ANIA_04872 (ubiquitin-ribosomal 40S subunit protein S31 fusion protein): enables, IBA; IEA; ISA PMID:10684969
- rpl16a (ribosomal 60S subunit protein L16): enables, TAS PMID:11170736; IBA; IEA

Genes annotated directly: enables, IBA; IEA (109):
- AN4452-2
- ANIA_00116 (mitochondrial 54S ribosomal protein uL11m)
- ANIA_00123 (mitochondrial 54S ribosomal protein uL23m)
- ANIA_00142 (mitochondrial 37S ribosomal protein MRPS5)
- ANIA_00262 (60S ribosomal protein uL11)
- ANIA_00278 (60S ribosomal protein eL29)
- ANIA_00433 (60S ribosomal protein eL20)
- ANIA_00445 (ribosomal 60S subunit protein L15)
- ANIA_00465 (40S ribosomal protein eS8)
- ANIA_00476 (mitochondrial 54S ribosomal protein mL41)
- ANIA_00570 (60S ribosomal uL24 domain-containing protein)
- ANIA_00843 (40S ribosomal protein uS7)
- ANIA_00907 (ribosomal 40S subunit protein S22)
- ANIA_01013 (ribosomal 60S subunit protein L5)
- ANIA_01095 (mitochondrial 54S ribosomal protein YmL10/YmL18)
- ANIA_01166 (60S ribosomal protein eL6)
- ANIA_01228 (60S ribosomal uL29 domain-containing protein)
- ANIA_01348 (mitochondrial 54S ribosomal protein YmL8)
- ANIA_01393 (bL32 family ribosomal protein)
- ANIA_01636 (mitochondrial 54S ribosomal protein mL59)
- ANIA_01770 (mitochondrial 54S ribosomal protein YmL16)
- ANIA_01954 (mitochondrial 37S ribosomal protein RSM24)
- ANIA_01970 (mitochondrial 54S ribosomal protein YmL24/YmL14)
- ANIA_02057 (mitochondrial nucleoid protein MNP1)
- ANIA_02268 (mitochondrial 54S ribosomal protein uL5m)
- ANIA_02275 (60S ribosomal protein uL2)
- ANIA_02301 (eL39 family ribosomal protein)
- ANIA_02734 (60S ribosomal protein uL10)
- ANIA_02906 (mitochondrial 54S ribosomal protein mL49)
- ANIA_02980 (60S ribosomal protein eL33)
- ANIA_03173 (mitochondrial 37S ribosomal protein MRPS28)
- ANIA_03413 (40S ribosomal protein uS5)
- ANIA_03595 (mitochondrial 54S ribosomal protein bL31m)
- ANIA_03649 (mitochondrial 54S ribosomal protein RML2)
- ANIA_04073 (ribosomal 40S subunit protein S12)
- ANIA_04087 (ribosomal 40S subunit protein S3)
- ANIA_04222 (60S ribosomal eL27 domain-containing protein)
- ANIA_04251 (mitochondrial 37S ribosomal protein MRP4)
- ANIA_04308 (mitochondrial 54S ribosomal protein YmL9)
- ANIA_04468 (mitochondrial 37S ribosomal protein uS13m)
- ANIA_04475 (60S ribosomal protein uL5)
- ANIA_04494 (60S ribosomal protein uL14)
- ANIA_04522 (60S ribosomal eL34 domain-containing protein)
- ANIA_04611 (mitochondrial 37S ribosomal protein uS14m)
- ANIA_04652 (mitochondrial 54S ribosomal protein uL22m)
- ANIA_04730 (mitochondrial 37S ribosomal protein uS12m)
- ANIA_04777 (ribosomal 40S subunit protein S27)
- ANIA_04794 (40S ribosomal protein eS4)
- ANIA_04802 (60S ribosomal protein eL21)
- ANIA_04803 (40S ribosomal uS4 domain-containing protein)
- ANIA_04916 (ribosomal 40S subunit protein S7)
- ANIA_05014 (60S ribosomal protein eL22)
- ANIA_05164 (mitochondrial 37S ribosomal protein uS4m)
- ANIA_05203 (mitochondrial 37S ribosomal protein uS8m)
- ANIA_05222 (40S ribosomal protein uS17)
- ANIA_05441 (40S ribosomal protein uS13)
- ANIA_05522 (uncharacterized protein)
- ANIA_05715 (ribosomal 40S subunit protein S26)
- ANIA_05741 (mitochondrial 54S ribosomal protein uL24m)
- ANIA_05800 (60S ribosomal protein eL18)
- ANIA_05960 (40S ribosomal protein uS11)
- ANIA_05979 (40S ribosomal eS17 domain-containing protein)
- ANIA_05997 (40S ribosomal protein uS19)
- ANIA_06039 (mitochondrial 37S ribosomal protein bS21m)
- ANIA_06082 (60S ribosomal protein eL30)
- ANIA_06083 (60S ribosomal protein uL16)
- ANIA_06146 (mitochondrial 54S ribosomal protein YmL38/YmL34)
- ANIA_06181 (60S ribosomal protein eL42)
- ANIA_06302 (mitochondrial 54S ribosomal protein YmL47)
- ANIA_06376 (uncharacterized protein)
- ANIA_06564 (mitochondrial 37S ribosomal protein MRPS9)
- ANIA_06629 (60S ribosomal protein eL14)
- ANIA_06632 (40S ribosomal protein eS28)
- ANIA_06679 (ribosomal 40S subunit protein S13)
- ANIA_06843 (mitochondrial 54S ribosomal protein YmL6)
- ANIA_06904 (mitochondrial 54S ribosomal protein MRPL51)
- ANIA_07003 (60S ribosomal protein eL13)
- ANIA_07449 (mitochondrial 37S ribosomal protein RSM18)
- ANIA_07701 (mitochondrial 37S ribosomal protein MRPS16)
- ANIA_08176 (60S ribosomal protein uL4)
- ANIA_08256 (mitochondrial 54S ribosomal protein YmL2)
- ANIA_08704 (60S ribosomal protein eL24)
- ANIA_08794 (mitochondrial 54S ribosomal protein mL57)
- ANIA_08856 (ribosomal 60S subunit protein L25)
- ANIA_09097 (40S ribosomal protein eS24)
- ANIA_09465 (60S ribosomal protein uL6)
- ANIA_09468 (40S ribosomal protein uS9)
- ANIA_09469 (mitochondrial 54S ribosomal protein YmL23)
- ANIA_10091 (mitochondrial 37S ribosomal protein mS37)
- ANIA_10161 (mitochondrial 37S ribosomal protein bS6m)
- ANIA_10416 (60S ribosomal protein uL15)
- ANIA_10681 (60S ribosomal protein eL31)
- ANIA_10740 (60S ribosomal protein eL19)
- ANIA_10922 (mitochondrial 54S ribosomal protein mL46)
- ANIA_11411 (40S ribosomal protein uS14)
- ANIA_11419 (60S ribosomal protein eL38)
- mrpl4 (mitochondrial 54S ribosomal protein uL29m)
- rpl17 (60S ribosomal protein uL22)
- rpL3 (ribosomal 60S subunit protein L3)
- rpl37
- rpp1 (ribosomal protein P1)
- rps0 (40S ribosomal protein uS2)
- rps1 (ribosomal 40S subunit protein S1)
- rps19
- rps21 (40S ribosomal protein eS21)
- rps23 (ribosomal 40S subunit protein S23)
- rsm10
- rsm25 (mitochondrial 37S ribosomal protein RSM25)
- S10a (40S ribosomal protein uS10)

Genes annotated directly: enables, IEA (15):
- ANIA_04560 (ATPase-activating ribosome biosynthesis protein)
- ANIA_01964 (40S ribosomal protein eS6)
- ANIA_08705 (40S ribosomal protein eS30)
- ANID_20013 (ribosomal protein S5)
- ANIA_11568 (bL33 family ribosomal protein)
- ANIA_11631 (mitochondrial 54S ribosomal protein bL19m)
- ANIA_11230 (mitochondrial 54S ribosomal protein bL34m)
- ANIA_01667 (uncharacterized protein)
- cpcB (guanine nucleotide-binding protein subunit beta)
- ANIA_04954 (mitochondrial 54S ribosomal protein mL40)
- ANIA_01122 (60S ribosomal protein uL1)
- ANIA_06500 (60S ribosomal protein L28)
- aspf8 (ribosomal protein P2)
- ANIA_07354 (ribosomal 60S subunit protein L32)
- ANIA_10477 (50S ribosomal protein L36)

Genes annotated directly: enables, IBA (15):
- ANIA_00470 (mitochondrial 37S ribosomal protein uS7m)
- ANIA_00997 (mitochondrial 54S ribosomal protein mL44)
- ANIA_02000 (ubiquitin)
- ANIA_02949 (mitochondrial 54S ribosomal protein YmL37)
- ANIA_03458 (mitochondrial 54S ribosomal protein mL58)
- ANIA_03635 (mitochondrial 54S ribosomal protein uL10m)
- ANIA_03706 (40S ribosomal protein eS10)
- ANIA_03744 (mitochondrial 37S ribosomal protein mS29)
- ANIA_04613 (tRNA methyltransferase RSM22)
- ANIA_05978 (mitochondrial 37S ribosomal protein bS1m)
- ANIA_06891 (mitochondrial 54S ribosomal protein mL67)
- ANIA_07107 (60S ribosomal uL30 domain-containing protein)
- ANIA_07699 (mitochondrial 37S ribosomal protein mS45)
- ANIA_08225 (mitochondrial 54S ribosomal protein MRPL1)
- ANIA_10130 (40S ribosomal protein eS25)
